AURKB (aurora kinase B)
Homo sapiens, KEA3, PIPs library

Content: binding partners predicted by PIPs

Interacting proteins (8):
CCNB1, CCNB2, CCNH, CDK2, MCM2, PSMA4, PSMA7, RRM1
